progressive myoclonus epilepsy 1A
Xenopus laevis, Alliance of Genome Resources disease annotations

An Unverricht-Lundborg syndrome that has material basis in homozygous or compound heterozygous in the CSTB gene on chromosome 21q22.3.

Identifier: DOID:0111452
Synonyms: EPM1A
Parent terms: is a autosomal recessive disease; is a Unverricht-Lundborg syndrome
Evidence codes: IEA electronic annotation

Associated genes (2):
- cstb.L (cystatin B L homeolog): implicated via orthology, IEA based on CSTB (Hsa)
- cstb.S (cystatin B S homeolog): implicated via orthology, IEA based on CSTB (Hsa)
